# CFTR

Organism: Homo sapiens
Source: miEAA, TransmiR Transcription factors precursor

microRNAs (1):
- hsa-mir-193b
